GO term: positive regulation of protein import into nucleus
Species: Sus scrofa
Database: Gene Ontology annotations
Description: Any process that activates or increases the frequency, rate or extent of movement of proteins from the cytoplasm into the nucleus.
Identifier: GO:0042307
Synonyms: positive regulation of protein import into cell nucleus; positive regulation of protein transport from cytoplasm to nucleus; positive regulation of protein-nucleus import; up regulation of protein import into nucleus; up-regulation of protein import into nucleus; upregulation of protein import into nucleus
Parent terms: is a regulation of protein import into nucleus; is a positive regulation of nucleocytoplasmic transport; is a positive regulation of intracellular protein transport; is a positive regulation of protein localization to nucleus
Regulates: positively regulates protein import into nucleus
Aspect: biological process
Evidence codes: IEA electronic annotation; ISS sequence or structural similarity

Genes annotated directly (1):
- TGFB1 (transforming growth factor beta 1): involved in, ISS; IEA

Genes annotated directly: involved in, IEA (21):
BAG3, CDH1, CHP2, DMAP1, EP300, FAM170A, HCLS1, HDAC3, HYAL2, IPO5, JUP, LEP, MAVS, PIK3R1, PIK3R2, PTPN22, RAN, TARDBP, TRIM28, UBR5, ZPR1
